Organism: Mus musculus
Source: DIANA-TarBase v9

Targets supported by HITS-CLIP, sRNA-Seq (1):
Nfe2l1

microRNA: mmu-miR-543-3p
